Transcription factor: KDM5B (lysine demethylase 5B)
Species: Homo sapiens
Database: ChEA3 tissue library, osteoblast
Content: genes co-expressed with the factor in samples of this tissue

Co-expressed genes (300):
FNDC3B, ASCC3, PRR14L, ZMYM2, ZMYM4, RSPRY1, ASB7, ARFGEF1, ZNF134, COG3, UBE3A, ARID4B, SEC31A, CHD9, ZNF616, RAB3GAP2, ZNF112, ZNF12, LEMD3, RANBP2, TET2, TRIM13, AKAP9, TMED7, USP38,
PLEKHA8, ITGAV, LCA5, ZBTB11, LONP2, ITCH, HEATR5B, MORC3, MED23, MIER3, HELZ, DDX6, CTNND1, GPBP1L1, RLF, IL13RA1, AFF4, MTDH, PARG, UBR2, ATAD2B, LMBR1, MICU3, GJA1, RBAK,
TRAPPC11, MAP2K4, ARMCX5, SETD2, ZNF14, MON2, GPATCH2L, FRS2, DNAJC16, UBE4A, SPRED1, CASK, ZNF623, GAPVD1, SKIC3, BTBD7, PTAR1, PCNX1, FBXW11, TNKS2, TMTC3, PTGFRN, KLHL28, ZNF148, NUFIP2,
MED13, ZNF221, BRAF, TRIP12, DENND1B, VWA8, RSF1, PPP3CC, USP9X, UBR3, ZNF304, TMCC1, ZNF140, ZNF776, ZXDB, ZC3H11A, REST, ZSCAN20, ZBTB1, EXOC8, DDI2, FBXO42, USO1, SLC39A9, ZNF398,
PHF20L1, RELCH, SEC23A, MAN1A2, KDM5A, ANKRD17, RIC1, ZMYM5, ZNF800, ZBTB33, AP1G1, ZNF671, MFAP3, BBX, PUM1, HECTD1, TAOK1, YEATS2, DOCK7, BPTF, RP11-113D6.10, USP47, CCNT1, S100PBP, ATF2,
TM9SF2, SYNC, TMEM181, FAM114A1, ATXN1, RLIM, CSNK1G3, LTN1, TBC1D23, RNF111, PPP1R12A, ANKIB1, CCDC6, ABHD17B, SNTB2, MIB1, USP34, VEZT, CUL5, RASSF9, SLC30A7, RO60, LRP6, DOP1A, BRD10,
ZNF772, POLR3B, STAM2, ZNF615, FBXO3, KLHL9, ZNF644, TRAF6, EDEM3, AC063976.7, CCDC186, ADAM10, KMT5B, VPS50, APPBP2, PDZD8, SS18, ICE1, ZNF260, DGKH, ZNF518B, TTC3, CEP85L, ZNF613, WDR44,
SRPK2, ZNF548, VIPAS39, DCUN1D4, USP45, MID2, LMTK2, RNF19A, SCAF11, COP1, ZNF24, FBXO30, ZNF81, WDR47, TAS2R14, ZFP30, ZNF41, EXD2, SLC39A6, ZNF491, BRWD1, LINS1, EVI5, LNX2, KCTD1,
UFL1, PRKCI, HIF1A, ZNF287, ZNF322, URI1, DNAJB14, ZNF17, ZNF18, INVS, DHX32, ZNF75D, FARP2, ARB2A, LYSMD1, ECPAS, RBM12B, EOGT, THOC2, NACC2, ASH1L, ZBTB41, UBR5, FAM185A, DNAJC3,
NSD1, HAPSTR1, TRIM33, ZNF292, ITPR2, HYCC2, PXDN, KLHDC10, TANC1, RYK, ATRN, SLC30A9, ATG2B, ARK2N, CDH11, FBXO21, LNPEP, CDK13, LPP, CSNK1A1, SBNO1, RPS6KC1, SEC24B, VCPIP1, FHIP2A,
ZKSCAN2, ADAM9, OXSR1, ZBTB6, SCAMP1, STT3B, ZNF436, PIK3C2A, CRYBG3, ROR1, RP11-274B21.1, ARID2, XPR1, LARP1B, ZNF439, KMT2C, SETX, NOTCH2, MYO1E, HMBOX1, TMEM263, ANKRD13C, POGLUT1, CCNT2, SNX14,
ATP2C1, TMEM87B, EBLN2, SPTLC1, CASD1, SOS2, DENND4C, MTMR9, DAAM1, CLASP1, SKIL, TASOR2, ARHGAP35, BIRC6, BACH1, IPPK, SLC9A6, RSBN1, ZXDA, FN1, ZNF773, TMX2P1, BBS9, RNF180, CHD8
